Organism: Homo sapiens
Source: miEAA, miRWalk GO mature

microRNAs (8):
hsa-miR-22-3p, hsa-miR-1-3p, hsa-miR-124-3p, hsa-miR-210-3p, hsa-miR-21-5p, hsa-miR-200c-3p, hsa-miR-335-5p, hsa-miR-30a-5p

microRNA set: GO0042490 mechanoreceptor differentiation
